Organism: Homo sapiens
Source: DisGeNET, all sources
Class: Disease or Syndrome

Score 0.3 or more (1):
SPRED1

Score below 0.1, mostly text-mined (12):
- NF1 (neurofibromin 1)
- BRAF (B-Raf proto-oncogene, serine/threonine kinase)
- CALM1 (calmodulin 1)
- CALM2 (calmodulin 2)
- CALM3 (calmodulin 3)
- EPHB2 (EPH receptor B2)
- LGALS1 (galectin 1)
- MAPK1 (mitogen-activated protein kinase 1)
- RASA1 (RAS p21 protein activator 1)
- PICALM (phosphatidylinositol binding clathrin assembly protein)
- IKBKG (inhibitor of nuclear factor kappa B kinase regulatory subunit gamma)
- SNAP91 (synaptosome associated protein 91)

Disease: NEUROFIBROMATOSIS, TYPE 1-LIKE SYNDROME
UMLS: C1969623
